microRNA set: melanosome membrane (GO:0033162)
Species: Homo sapiens
Database: miEAA, GO Annotations indirect mature

microRNAs (371):
hsa-let-7b-5p, hsa-miR-1-3p, hsa-miR-106a-3p, hsa-miR-1183, hsa-miR-1207-3p, hsa-miR-122-3p, hsa-miR-122-5p, hsa-miR-1226-5p, hsa-miR-1227-3p, hsa-miR-1228-3p, hsa-miR-122b-3p, hsa-miR-1233-5p, hsa-miR-1236-3p, hsa-miR-1236-5p, hsa-miR-1237-3p, hsa-miR-124-3p, hsa-miR-1247-3p, hsa-miR-1248, hsa-miR-1249-5p, hsa-miR-1257, hsa-miR-125a-5p, hsa-miR-125b-5p, hsa-miR-1265, hsa-miR-1273h-5p, hsa-miR-1277-5p,
hsa-miR-1281, hsa-miR-1285-5p, hsa-miR-1287-5p, hsa-miR-129-5p, hsa-miR-1293, hsa-miR-1299, hsa-miR-1303, hsa-miR-1304-3p, hsa-miR-1307-3p, hsa-miR-130a-3p, hsa-miR-130b-3p, hsa-miR-134-5p, hsa-miR-141-5p, hsa-miR-144-5p, hsa-miR-148b-3p, hsa-miR-149-3p, hsa-miR-149-5p, hsa-miR-153-5p, hsa-miR-155-5p, hsa-miR-181a-5p, hsa-miR-181c-3p, hsa-miR-185-5p, hsa-miR-190a-3p, hsa-miR-1915-3p, hsa-miR-192-5p,
hsa-miR-193a-3p, hsa-miR-193b-3p, hsa-miR-193b-5p, hsa-miR-197-3p, hsa-miR-1976, hsa-miR-198, hsa-miR-19b-3p, hsa-miR-2054, hsa-miR-21-3p, hsa-miR-211-3p, hsa-miR-2115-5p, hsa-miR-2116-3p, hsa-miR-215-5p, hsa-miR-223-5p, hsa-miR-2276-3p, hsa-miR-2277-3p, hsa-miR-25-5p, hsa-miR-26b-5p, hsa-miR-297, hsa-miR-299-3p, hsa-miR-301a-3p, hsa-miR-301b-3p, hsa-miR-302b-5p, hsa-miR-302c-5p, hsa-miR-302d-5p,
hsa-miR-302f, hsa-miR-3064-3p, hsa-miR-3064-5p, hsa-miR-3065-5p, hsa-miR-30a-5p, hsa-miR-30b-3p, hsa-miR-31-5p, hsa-miR-3120-3p, hsa-miR-3125, hsa-miR-3135b, hsa-miR-3149, hsa-miR-3153, hsa-miR-3157-3p, hsa-miR-3161, hsa-miR-3163, hsa-miR-3170, hsa-miR-3182, hsa-miR-3183, hsa-miR-3187-3p, hsa-miR-3190-5p, hsa-miR-32-5p, hsa-miR-320a-3p, hsa-miR-330-5p, hsa-miR-335-5p, hsa-miR-339-5p,
hsa-miR-342-3p, hsa-miR-345-3p, hsa-miR-34a-5p, hsa-miR-34c-5p, hsa-miR-3529-3p, hsa-miR-3605-5p, hsa-miR-3616-3p, hsa-miR-3616-5p, hsa-miR-3622b-5p, hsa-miR-363-5p, hsa-miR-3651, hsa-miR-3652, hsa-miR-3660, hsa-miR-3663-5p, hsa-miR-3666, hsa-miR-3667-3p, hsa-miR-3672, hsa-miR-3686, hsa-miR-3689a-3p, hsa-miR-3689a-5p, hsa-miR-3689b-3p, hsa-miR-3689b-5p, hsa-miR-3689c, hsa-miR-3689e, hsa-miR-3689f,
hsa-miR-369-3p, hsa-miR-3692-3p, hsa-miR-371a-5p, hsa-miR-371b-5p, hsa-miR-372-5p, hsa-miR-373-5p, hsa-miR-374a-5p, hsa-miR-374b-5p, hsa-miR-375-3p, hsa-miR-377-5p, hsa-miR-378a-5p, hsa-miR-382-3p, hsa-miR-3912-5p, hsa-miR-3914, hsa-miR-3916, hsa-miR-3919, hsa-miR-3924, hsa-miR-3925-5p, hsa-miR-3977, hsa-miR-411-5p, hsa-miR-4261, hsa-miR-4272, hsa-miR-4275, hsa-miR-4279, hsa-miR-4280,
hsa-miR-4284, hsa-miR-4295, hsa-miR-4306, hsa-miR-4319, hsa-miR-433-5p, hsa-miR-4430, hsa-miR-4432, hsa-miR-4433b-5p, hsa-miR-4436a, hsa-miR-4448, hsa-miR-4477b, hsa-miR-4481, hsa-miR-4483, hsa-miR-4485-5p, hsa-miR-4487, hsa-miR-4491, hsa-miR-4496, hsa-miR-449a, hsa-miR-449b-5p, hsa-miR-4501, hsa-miR-4504, hsa-miR-4517, hsa-miR-4524a-3p, hsa-miR-4526, hsa-miR-4529-5p,
hsa-miR-4531, hsa-miR-454-3p, hsa-miR-4638-5p, hsa-miR-4644, hsa-miR-4645-5p, hsa-miR-4646-3p, hsa-miR-4648, hsa-miR-4654, hsa-miR-4657, hsa-miR-4662a-5p, hsa-miR-4668-3p, hsa-miR-4673, hsa-miR-4680-5p, hsa-miR-4710, hsa-miR-4712-3p, hsa-miR-4716-5p, hsa-miR-4721, hsa-miR-4722-3p, hsa-miR-4723-3p, hsa-miR-4726-3p, hsa-miR-4728-5p, hsa-miR-4730, hsa-miR-4732-3p, hsa-miR-4742-5p, hsa-miR-4745-5p,
hsa-miR-4747-5p, hsa-miR-4753-5p, hsa-miR-4756-3p, hsa-miR-4764-5p, hsa-miR-4765, hsa-miR-4769-5p, hsa-miR-4778-5p, hsa-miR-4782-5p, hsa-miR-4794, hsa-miR-4795-5p, hsa-miR-4797-5p, hsa-miR-483-5p, hsa-miR-484, hsa-miR-485-5p, hsa-miR-488-5p, hsa-miR-493-5p, hsa-miR-495-3p, hsa-miR-498-5p, hsa-miR-499a-5p, hsa-miR-5000-3p, hsa-miR-5007-5p, hsa-miR-5011-5p, hsa-miR-504-3p, hsa-miR-506-3p, hsa-miR-506-5p,
hsa-miR-511-3p, hsa-miR-516a-3p, hsa-miR-516b-3p, hsa-miR-516b-5p, hsa-miR-5189-3p, hsa-miR-5192, hsa-miR-5196-5p, hsa-miR-520a-5p, hsa-miR-525-5p, hsa-miR-526b-5p, hsa-miR-539-5p, hsa-miR-545-3p, hsa-miR-548a-5p, hsa-miR-548ab, hsa-miR-548ad-5p, hsa-miR-548ae-5p, hsa-miR-548ak, hsa-miR-548am-5p, hsa-miR-548an, hsa-miR-548ap-5p, hsa-miR-548aq-5p, hsa-miR-548ar-5p, hsa-miR-548as-5p, hsa-miR-548au-3p, hsa-miR-548au-5p,
hsa-miR-548av-5p, hsa-miR-548ay-5p, hsa-miR-548b-5p, hsa-miR-548bb-5p, hsa-miR-548c-5p, hsa-miR-548d-5p, hsa-miR-548h-5p, hsa-miR-548i, hsa-miR-548j-5p, hsa-miR-548k, hsa-miR-548l, hsa-miR-548o-5p, hsa-miR-548p, hsa-miR-548w, hsa-miR-548y, hsa-miR-549a-3p, hsa-miR-552-3p, hsa-miR-553, hsa-miR-5579-5p, hsa-miR-5580-3p, hsa-miR-5583-3p, hsa-miR-5584-5p, hsa-miR-5586-3p, hsa-miR-559, hsa-miR-567,
hsa-miR-5688, hsa-miR-5692b, hsa-miR-5692c, hsa-miR-5706, hsa-miR-573, hsa-miR-582-3p, hsa-miR-582-5p, hsa-miR-583, hsa-miR-589-5p, hsa-miR-599, hsa-miR-603, hsa-miR-6086, hsa-miR-6124, hsa-miR-6127, hsa-miR-6131, hsa-miR-616-5p, hsa-miR-6504-5p, hsa-miR-6512-5p, hsa-miR-6515-3p, hsa-miR-6515-5p, hsa-miR-6516-3p, hsa-miR-653-3p, hsa-miR-664a-5p, hsa-miR-670-5p, hsa-miR-6727-3p,
hsa-miR-6733-5p, hsa-miR-6734-3p, hsa-miR-6739-5p, hsa-miR-6741-3p, hsa-miR-6745, hsa-miR-6747-3p, hsa-miR-6748-5p, hsa-miR-6755-3p, hsa-miR-6756-5p, hsa-miR-6764-5p, hsa-miR-6766-5p, hsa-miR-6769b-3p, hsa-miR-6778-3p, hsa-miR-6778-5p, hsa-miR-6779-5p, hsa-miR-6780a-3p, hsa-miR-6780a-5p, hsa-miR-6783-5p, hsa-miR-6785-5p, hsa-miR-6797-5p, hsa-miR-6799-5p, hsa-miR-6800-3p, hsa-miR-6809-5p, hsa-miR-6812-3p, hsa-miR-6821-3p,
hsa-miR-6832-5p, hsa-miR-6840-3p, hsa-miR-6843-3p, hsa-miR-6847-3p, hsa-miR-6848-3p, hsa-miR-6855-5p, hsa-miR-6859-5p, hsa-miR-6861-3p, hsa-miR-6864-3p, hsa-miR-6867-5p, hsa-miR-6868-3p, hsa-miR-6869-5p, hsa-miR-6871-5p, hsa-miR-6881-3p, hsa-miR-6882-3p, hsa-miR-6883-5p, hsa-miR-6884-5p, hsa-miR-6890-3p, hsa-miR-6890-5p, hsa-miR-7-1-3p, hsa-miR-7-2-3p, hsa-miR-7-5p, hsa-miR-7106-5p, hsa-miR-7111-3p, hsa-miR-7113-5p,
hsa-miR-7160-3p, hsa-miR-7162-5p, hsa-miR-759, hsa-miR-764, hsa-miR-7845-5p, hsa-miR-7847-3p, hsa-miR-7849-3p, hsa-miR-7856-5p, hsa-miR-7975, hsa-miR-8054, hsa-miR-8055, hsa-miR-8070, hsa-miR-8083, hsa-miR-8087, hsa-miR-873-5p, hsa-miR-874-3p, hsa-miR-889-3p, hsa-miR-9-5p, hsa-miR-92a-3p, hsa-miR-92b-3p, hsa-miR-95-5p
